Organism: Schizosaccharomyces pombe
Source: PomBase single-locus phenotype annotations

Genes whose perturbation gives this phenotype (1):
- klp9 (kinesin-6 family microtubule motor protein Klp9): klp9-KARAKA (amino_acid_mutation, Not assayed or wild type, microscopy) PMID:31089172; klp9-delta234C (partial_amino_acid_deletion, Not assayed or wild type, cell growth assay) PMID:31089172; klp9-delta133C (partial_amino_acid_deletion, Not assayed or wild type, cell growth assay) PMID:31089172; 2 more

Phenotype: abolished protein localization to nucleus during mitotic interphase
A cell phenotype observed in the vegetative growth phase of the life cycle in which the localization of a protein to the nucleus is abolished during interphase of the mitotic cell cycle.
Identifier: FYPO:0004753
Synonyms: abolished protein localisation to nucleus during mitotic interphase; abolished protein localization to nucleus during mitotic interphase during vegetative growth; protein localization to nucleus abolished during mitotic interphase
Parent terms: is a abolished protein localization to nucleus during vegetative growth
